Gene list: negative regulation of stress fiber assembly
Species: Homo sapiens
Database: Harmonizome dataset GO Biological Process Annotations 2015
Description: Any process that stops, prevents, or reduces the frequency, rate or extent of the assembly a stress fiber, a bundle of microfilaments and other proteins found in fibroblasts. (Gene Ontology, GO_0051497)
Link: http://amigo.geneontology.org/amigo/term/GO:0051497
Set type: biological process

Genes (10):
ARAP1, ARHGAP6, DLC1, INPP5K, MYOC, PFN1, PPFIA1, S1PR1, TACSTD2, WASF2
